acetate CoA-transferase activity
Rattus norvegicus, Gene Ontology annotations

Catalysis of the reaction: an acyl-CoA + acetate = a carboxylate + acetyl-CoA.

Identifier: GO:0008775
Parent terms: is a CoA-transferase activity
Aspect: molecular function
Evidence codes: ISO sequence orthology

Genes annotated directly (1):
- Acaa1a (acetyl-CoA acyltransferase 1A): enables, ISO
